# axonemal A tubule inner sheath

Organism: Gallus gallus
Source: Gene Ontology annotations
Aspect: cellular component
Evidence codes: IEA electronic annotation

A structural network of microtubule inner proteins (MIPs) located inside the lumen of the A tubule of the axonemal microtubule doublet that helps stabilize the A tubule.

Genes annotated directly: is active in, IEA (14):
CFAP161, CFAP68, CIMIP2C, EFHB, EFHC2, MAFIP, MNS1, NME7, PIERCE1, RIBC2, SPMIP6, TEKT2, TEKT5, TENT5C

Identifier: GO:0160111
Parent terms: is a cellular anatomical structure; part of A axonemal microtubule; part of axonemal microtubule doublet inner sheath
